Organism: Homo sapiens
Source: miEAA, miRPathDB GO Biological process mature

microRNAs (3):
hsa-miR-15a-5p, hsa-miR-9-5p, hsa-miR-16-5p

microRNA set: organelle transport along microtubule
